Phenotype: Decreased circulating prekallikrein concentration
Species: Homo sapiens
Database: Human Phenotype Ontology gene annotations
Description: The concentration of prekallikrein in the blood circulation is below the lower limit of normal.
Identifier: HP:0034371
Parent terms: is a Abnormal circulating protein concentration

Genes with this phenotype in their diseases (1):
- KLKB1 (kallikrein B1): inherited prekallikrein deficiency (OMIM:612423, 1/1)
